Organism: Homo sapiens
Source: Alliance of Genome Resources disease annotations
Evidence codes: IAGP association of genotype and phenotype

Associated genes (3):
- FIP1L1 (factor interacting with PAPOLA and CPSF1): implicated, IAGP PMID:22806436
- PDGFRA (platelet derived growth factor receptor alpha): implicated, IAGP PMID:12660384; IAGP; IAGP PMID:22806436
- F5 (coagulation factor V): implicated, IAGP PMID:15026880

Further genes annotated to more specific terms (11):
- SCGB1A1 (secretoglobin family 1A member 1)
- CXCL9 (C-X-C motif chemokine ligand 9)
- CCL2 (C-C motif chemokine ligand 2)
- CXCL10 (C-X-C motif chemokine ligand 10)
- ADAM8 (ADAM metallopeptidase domain 8)
- IL5 (interleukin 5)
- IL10 (interleukin 10)
- IL1RN (interleukin 1 receptor antagonist)
- IGHE (immunoglobulin heavy constant epsilon)
- CCL17 (C-C motif chemokine ligand 17)
- PTGDR2 (prostaglandin D2 receptor 2)

Disease: hypereosinophilic syndrome
A leukocyte disease that is characterized by high numbers of eosinophils which over time enter various tissues, eventually damaging organs.
Identifier: DOID:999
Synonyms: eosinophilic leukemia; Eosinophilic Leukemias; eosinophilic leukocytosis; HES; Hypereosinophilic Syndromes; Loeffler's endocarditis
Parent terms: is a syndrome; is a Eosinophilia
Child terms with annotated genes: pulmonary eosinophilia (11)
